Organism: Homo sapiens
Source: Enrichr library Rare Diseases AutoRIF Gene Lists
Set type: genes associated with a disease
Resource: https://amp.pharm.mssm.edu/geneshot/

Genes (22):
- ARC (activity regulated cytoskeleton associated protein)
- B3GALT6 (beta-1,3-galactosyltransferase 6)
- BMPER (BMP binding endothelial regulator)
- CHPF (chondroitin polymerizing factor)
- COL15A1 (collagen type XV alpha 1 chain)
- COL2A1 (collagen type II alpha 1 chain)
- COL5A1 (collagen type V alpha 1 chain)
- CSGALNACT1 (chondroitin sulfate N-acetylgalactosaminyltransferase 1)
- DCN (decorin)
- EXOC6B (exocyst complex component 6B)
- GAL (galanin and GMAP prepropeptide)
- GALT (galactose-1-phosphate uridylyltransferase)
- GDF15 (growth differentiation factor 15)
- GDF6 (growth differentiation factor 6)
- HAS2 (hyaluronan synthase 2)
- KIF22 (kinesin family member 22)
- LOXL3 (lysyl oxidase like 3)
- MALL (mal, T cell differentiation protein like)
- NIN (ninein)
- POLE2 (DNA polymerase epsilon 2, accessory subunit)
- SPP1 (secreted phosphoprotein 1)
- STEAP4 (STEAP4 metalloreductase)

Gene set: Spondyloepimetaphyseal dysplasia joint laxity
